# SMAD7 (SMAD family member 7)

Organism: Homo sapiens
Source: TFLink, small-scale evidence

Targets (22):
- ACVR1B (activin A receptor type 1B): inferred by curator [TRED]; PMID 17202159
- CDK1 (cyclin dependent kinase 1): inferred by curator [TFactS_via_DoRothea, TRRUST]; PMID 15023526, 29087512, 22761861
- CDKN1A (cyclin dependent kinase inhibitor 1A): inferred by curator [TRRUST]; PMID 15555279, 29087512
- CDKN2B (cyclin dependent kinase inhibitor 2B): inferred by curator [TRRUST]; PMID 15555279, 29087512
- COL1A1 (collagen type I alpha 1 chain): inferred by curator [TFactS_via_DoRothea]; PMID 11279127, 22761861
- COL1A2 (collagen type I alpha 2 chain): inferred by curator [TFactS_via_DoRothea]; PMID 11279127, 22761861
- COL3A1 (collagen type III alpha 1 chain): inferred by curator [TFactS_via_DoRothea]; PMID 11279127, 22761861
- COL5A2 (collagen type V alpha 2 chain): inferred by curator [TFactS_via_DoRothea]; PMID 11279127, 22761861
- COL6A2 (collagen type VI alpha 2 chain): inferred by curator [TFactS_via_DoRothea]; PMID 11279127, 22761861
- COL6A3 (collagen type VI alpha 3 chain): inferred by curator [TFactS_via_DoRothea]; PMID 11279127, 22761861
- CTNNB1 (catenin beta 1): inferred by curator [TRED]; PMID 17202159
- HMOX1 (heme oxygenase 1): inferred by curator [TRED, TRRUST]; PMID 17202159, 29087512, 11018038
- KRT14 (keratin 14): inferred by curator [TFactS_via_DoRothea, TRRUST]; PMID 15023526, 29087512, 22761861
- LEF1 (lymphoid enhancer binding factor 1): inferred by curator [TRED]; PMID 17202159
- MET (MET proto-oncogene, receptor tyrosine kinase): inferred by curator [TFactS_via_DoRothea, TRED, TRRUST]; PMID 17202159, 22761861, 29087512, 15339794
- MYC (MYC proto-oncogene, bHLH transcription factor): inferred by curator [TRRUST]; PMID 15555279, 29087512
- RNF111 (ring finger protein 111): inferred by curator [TRED]; PMID 17202159
- RNMT (RNA guanine-7 methyltransferase): inferred by curator [TRED]; PMID 17202159
- SLTM (SAFB like transcription modulator): inferred by curator [TRRUST]; PMID 29087512, 15339794
- TGFB1 (transforming growth factor beta 1): inferred by curator [TRRUST]; PMID 29087512, 19214138
- TGFBR1 (transforming growth factor beta receptor 1): inferred by curator [TRED, TRRUST]; PMID 15221015, 17202159, 29087512
- WWP1 (WW domain containing E3 ubiquitin protein ligase 1): inferred by curator [TRED]; PMID 17202159
